Set: TG(20:3(5Z,8Z,11Z)/24:1(15Z)/20:3n6)
Species: Homo sapiens
Database: Harmonizome dataset HMDB Metabolites of Enzymes
Link: http://www.hmdb.ca/metabolites/HMDB51127
Set type: metabolite
Association: protein-metabolite associations by manual literature curation
Measurement: association by literature curation

Genes (34):
- CES1 (carboxylesterase 1)
- APOC3 (apolipoprotein C3)
- MOGAT2 (monoacylglycerol O-acyltransferase 2)
- MTTP (microsomal triglyceride transfer protein)
- LIPF (lipase F, gastric type)
- PNPLA3 (patatin like domain 3, 1-acylglycerol-3-phosphate O-acyltransferase)
- CPT2 (carnitine palmitoyltransferase 2)
- MOGAT1 (monoacylglycerol O-acyltransferase 1)
- APOA5 (apolipoprotein A5)
- CPT1B (carnitine palmitoyltransferase 1B)
- APOB (apolipoprotein B)
- DGAT2 (diacylglycerol O-acyltransferase 2)
- LIPG (lipase G, endothelial type)
- CETP (cholesteryl ester transfer protein)
- CD36 (CD36 molecule (CD36 blood group))
- APOE (apolipoprotein E)
- PNLIPRP1 (pancreatic lipase related protein 1)
- DGAT1 (diacylglycerol O-acyltransferase 1)
- PNLIPRP2 (pancreatic lipase related protein 2 (gene/pseudogene))
- P4HB (prolyl 4-hydroxylase subunit beta)
- CPT1A (carnitine palmitoyltransferase 1A)
- PNLIP (pancreatic lipase)
- MOGAT3 (monoacylglycerol O-acyltransferase 3)
- APOA1 (apolipoprotein A1)
- LIPE (lipase E, hormone sensitive type)
- PNPLA4 (patatin like domain 4, phospholipase and triacylglycerol lipase)
- CEL (carboxyl ester lipase)
- MGLL (monoglyceride lipase)
- APOA4 (apolipoprotein A4)
- PLB1 (phospholipase B1)
- LIPC (lipase C, hepatic type)
- LIPA (lipase A, lysosomal acid type)
- SLC27A1 (solute carrier family 27 member 1)
- LPL (lipoprotein lipase)
